GO term: protein kinase binding
Species: Sus scrofa
Database: Gene Ontology annotations
Description: Binding to a protein kinase, any enzyme that catalyzes the transfer of a phosphate group, usually from ATP, to a protein substrate.
Identifier: GO:0019901
Parent terms: is a kinase binding
Child terms with annotated genes: protein kinase C binding (25); JUN kinase binding (7); mitogen-activated protein kinase kinase binding (9); mitogen-activated protein kinase kinase kinase binding (9); protein kinase A catalytic subunit binding (10); protein kinase B binding (6); mitogen-activated protein kinase binding (15); protein serine/threonine kinase binding (17); protein tyrosine kinase binding (73)
Aspect: molecular function
Evidence codes: IBA biological aspect of ancestor; IEA electronic annotation; ISS sequence or structural similarity

Genes annotated directly (5):
- NEK6 (NIMA related kinase 6): enables, ISS; IEA
- SPDYA (speedy/RINGO cell cycle regulator family member A): enables, IEA; IBA
- PRKAG1 (protein kinase AMP-activated non-catalytic subunit gamma 1): enables, IEA; IBA
- SPDYC (speedy/RINGO cell cycle regulator family member C): enables, IEA; IBA
- STAT3 (signal transducer and activator of transcription 3): enables, ISS

Genes annotated directly: enables, IEA (217):
A0A287B0E1, ACSL3, ADD2, ADIPOR1, ADRA2A, AKAP7, ANK2, ANKRA2, AP1B1, AP2A1, AP2A2, APC, ARHGAP33, ATF2, ATF4, ATP1B1, BAD, BCL2L11, BCL2L14, BECN1, BICD1, BLNK, BRSK1, CASP9, CCNA2,
CCND1, CCND2, CCND3, CCNK, CCNY, CCNYL1, CD226, CD24, CD28, CD4, CDC25A, CDC25C, CDC37, CDH2, CDK12, CDK13, CDK5RAP2, CDKN1A, CDKN2A, CDKN2C, CDKN2D, CEP152, CEP43, CEP68, CHEK2,
CIRSR, CIT, CNKSR2, CNPPD1, CNTLN, CPAP, CRY1, CRY2, CSPG4, CTNNB1, CYLD, DAB2IP, DAXX, DBF4B, DCTN1, DNAJC3, DPYSL2, DUSP3, DVL1, DVL2, EEF1A1, EEF2, EPHA1, ERCC6L2, ERRFI1,
ESR1, EXOC2, FBXO5, FBXO7, FBXW5, FERMT2, FGR, FIRRM, FOXM1, FOXO3, GATA6, GCSAM, GDF3, GSKIP, HCLS1, HDAC4, HIF1A, HSF1, HSPB1, IFNAR2, IL12RB2, IQGAP1, IRAK1, IRAK4, IRF5,
IRS2, JAK2, KAT2B, KIF11, KIF13B, KIF14, KIF20A, KIZ, KSR1, LATS1, LAX1, LCK, LOC100520556, MAML1, MAP2K3, MAP2K7, MAP3K1, MAP3K12, MAP3K2, MAP3K5, MAP3K7, MAPK6, MAPK8IP1, MAPK8IP2, MAPKAP1,
MAPRE2, MAVS, MICAL1, MLKL, MTCP1, MVP, NEK9, NPM1, NR3C1, NRP1, PAK2, PARN, PARP1, PDGFRB, PFKFB2, PGAM1, PIH1D1, PIWIL1, PKD1, PLCG1, PLCG2, PLK1, PPP1CC, PPP1R12A, PPP1R12B,
PPP1R12C, PPP1R15A, PRAM1, PRC1, PRKAR2B, PTN, PTPN11, PTPN23, PTPN6, PTPRC, PTPRJ, RAB11FIP2, RACGAP1, RAD9A, RELA, RELB, RGCC, RNF138, RPS6KA3, RPTOR, SASH1, SIK1, SIKE1, SKAP1, SKI,
SLC12A2, SMCR8, SMIM26, SPG11, SPRY2, SQSTM1, SRCIN1, SREBF1, STING1, STRIP1, SUFU, SV2A, SYK, TCF7L2, TCL1A, TCL1B, TELO2, TEX14, TFRC, TNIP2, TNNI3, TOM1L1, TOM1L2, TP73, TPCN2,
TPRKB, TPX2, TRAF2, TRAF4, TRIB1, TRIP4, TSKS, UFL1, USP37, VRK2, WARS1, WAS, WDR45, WNK1, YWHAZ, ZC3HC1, ZFYVE26

Genes annotated directly: enables, IBA; IEA (30):
- STAP1 (signal transducing adaptor family member 1)
- ZDHHC18 (zinc finger DHHC-type palmitoyltransferase 18)
- SACK1B (scaffolding CK1 anchoring protein B)
- CACUL1 (CDK2 associated cullin domain 1)
- RHOD (ras homolog family member D)
- PRKRIP1 (PRKR interacting protein 1)
- LIME1 (Lck interacting transmembrane adaptor 1)
- SPRED2 (sprouty related EVH1 domain containing 2)
- TRAP1 (TNF receptor associated protein 1)
- GPRC5B (G protein-coupled receptor class C group 5 member B)
- SACK1D (scaffolding CK1 anchoring protein D)
- AXIN1 (axin 1)
- IBTK (inhibitor of Bruton tyrosine kinase)
- NBEA (neurobeachin)
- SACK1H (scaffolding CK1 anchoring protein H)
- SACK1A (scaffolding CK1 anchoring protein A)
- SPRED1 (sprouty related EVH1 domain containing 1)
- CAV2 (caveolin 2)
- PTPRR (protein tyrosine phosphatase receptor type R)
- BORA (BORA aurora kinase A activator)
- TRIM6 (tripartite motif containing 6)
- SACK1E (scaffolding CK1 anchoring protein E)
- INKA2 (inka box actin regulator 2)
- CDC42 (cell division cycle 42)
- PTPN1 (protein tyrosine phosphatase non-receptor type 1)
- SACK1C (scaffolding CK1 anchoring protein C)
- CDK5R1 (cyclin dependent kinase 5 regulatory subunit 1)
- ITGB2 (integrin subunit beta 2)
- ACTB (actin beta)
- RB1CC1 (RB1 inducible coiled-coil 1)

Genes annotated directly: enables, IBA (38):
ERBIN CAMK2N1 ACTE1 RHOU PDCD10 SCRIB PTPN2 AXIN2 RHOA INKA1 PRKAB2 PTPN7 CAMK2N2 PRKAG3 DNAJA3 RHOJ CAV1 RND2 F1RSX1 RAC2 PTPN5 LOC733579 SACK1F ACTBL2 RHOV
ITGB1 RHOH RAC3 SPRED3 LRBA RND1 ACTL8 RHOBTB1 RND3 CDK5R2 SACK1G ATG101 DLG1

Further genes annotated to more specific terms (134):
- MAP4K2 (mitogen-activated protein kinase kinase kinase kinase 2)
- DUSP1 (dual specificity phosphatase 1)
- ARRB2 (arrestin beta 2)
- SH2B3 (SH2B adaptor protein 3)
- CBLC (Cbl proto-oncogene C)
- MAPRE3 (microtubule associated protein RP/EB family member 3)
- SH2B2 (SH2B adaptor protein 2)
- SOX9 (SRY-box transcription factor 9)
- ROR2 (receptor tyrosine kinase like orphan receptor 2)
- ABL1 (ABL proto-oncogene 1, non-receptor tyrosine kinase)
- DUSP2 (dual specificity phosphatase 2)
- STK38 (serine/threonine kinase 38)
- DUSP22 (dual specificity phosphatase 22)
- ARRB1 (arrestin beta 1)
- RARA (retinoic acid receptor alpha)
- CEACAM20 (CEA cell adhesion molecule 20)
- ARHGEF16 (Rho guanine nucleotide exchange factor 16)
- TRAF6 (TNF receptor associated factor 6)
- PITPNM2 (phosphatidylinositol transfer protein membrane associated 2)
- TWF2 (twinfilin actin binding protein 2)
- SMO (smoothened, frizzled class receptor)
- LOC100512285 (CEA cell adhesion molecule 1)
- SHC2 (SHC adaptor protein 2)
- KSR2 (kinase suppressor of ras 2)
- DOK2 (docking protein 2)
- CDC6 (cell division cycle 6)
- CAVIN2 (caveolae associated protein 2)
- ACE (angiotensin I converting enzyme)
- ALKAL2 (ALK and LTK ligand 2)
- LOC100620540
- PRKAR2A (protein kinase cAMP-dependent type II regulatory subunit alpha)
- DGKQ (diacylglycerol kinase theta)
- YWHAG (tyrosine 3-monooxygenase/tryptophan 5-monooxygenase activation protein gamma)
- CD247 (CD247 molecule)
- ITGAV (integrin subunit alpha V)
- MARCKS (myristoylated alanine rich protein kinase C substrate)
- ANKRD2 (ankyrin repeat domain 2)
- CRKL (CRK like proto-oncogene, adaptor protein)
- FNTA (farnesyltransferase, CAAX box, subunit alpha)
- ADCY6 (adenylate cyclase 6)
- TAOK2 (TAO kinase 2)
- TRADD (TNFRSF1A associated via death domain)
- PKP2 (plakophilin 2)
- ELMO2 (engulfment and cell motility 2)
- PRR7 (proline rich 7, synaptic)
- KCNQ1 (potassium voltage-gated channel subfamily Q member 1)
- MAPKAPK2 (MAPK activated protein kinase 2)
- IRS4 (insulin receptor substrate 4)
- GAS6 (growth arrest specific 6)
- PIK3R2 (phosphoinositide-3-kinase regulatory subunit 2)
- CRK (CRK proto-oncogene, adaptor protein)
- TRIB2 (tribbles pseudokinase 2)
- APP (amyloid beta precursor protein)
- NOX4 (NADPH oxidase 4)
- MARVELD3 (MARVEL domain containing 3)
- LRP4 (LDL receptor related protein 4)
- FRS3 (fibroblast growth factor receptor substrate 3)
- ARTN (artemin)
- SHC4 (SHC adaptor protein 4)
- MAPK14 (mitogen-activated protein kinase 14)
- EZR (ezrin)
- DSCAM (DS cell adhesion molecule)
- IGBP1 (immunoglobulin binding protein 1)
- SHC1 (SHC adaptor protein 1)
- GJA1 (gap junction protein alpha 1)
- GAB2 (GRB2 associated binding protein 2)
- RACK1 (receptor for activated C kinase 1)
- CCDC88A (coiled-coil domain containing 88A)
- DUSP10 (dual specificity phosphatase 10)
- ATF7 (activating transcription factor 7)
- ACP4 (acid phosphatase 4)
- IRS1 (insulin receptor substrate 1)
- MST1 (macrophage stimulating 1)
- GCH1 (GTP cyclohydrolase 1)
- TOP2A (DNA topoisomerase II alpha)
- TDG (thymine DNA glycosylase)
- DSP (desmoplakin)
- PRKD2 (protein kinase D2)
- RYR2 (ryanodine receptor 2)
- RNF13 (ring finger protein 13)
- PPM1D (protein phosphatase, Mg2+/Mn2+ dependent 1D)
- ANGPT4 (angiopoietin 4)
- NCK1 (NCK adaptor protein 1)
- ERBB2 (erb-b2 receptor tyrosine kinase 2)
- CBL (Cbl proto-oncogene)
- PRKAR1B (protein kinase cAMP-dependent type I regulatory subunit beta)
- HYAL2 (hyaluronidase 2)
- FLT3LG (fms related receptor tyrosine kinase 3 ligand)
- PINK1 (PTEN induced kinase 1)
- DACT3 (dishevelled binding antagonist of beta catenin 3)
- ITGB3 (integrin subunit beta 3)
- GDNF (glial cell derived neurotrophic factor)
- MAD2L2 (mitotic arrest deficient 2 like 2)
- PSPN (persephin)
- ZPR1 (ZPR1 zinc finger)
- I3LI30
- PTPN14 (protein tyrosine phosphatase non-receptor type 14)
- TNIP1 (TNFAIP3 interacting protein 1)
- IRS3 (insulin receptor substrate 3)
- SHC3 (SHC adaptor protein 3)
- DUSP16 (dual specificity phosphatase 16)
- MAPK8IP3 (mitogen-activated protein kinase 8 interacting protein 3)
- A0A287BEC3
- TCF3 (transcription factor 3)
- CAB39 (calcium binding protein 39)
- ANGPT2 (angiopoietin 2)
- PHYHIP (phytanoyl-CoA 2-hydroxylase interacting protein)
- RIPK1 (receptor interacting serine/threonine kinase 1)
- EPHA4 (EPH receptor A4)
- XIAP (X-linked inhibitor of apoptosis)
- GSK3A (glycogen synthase kinase 3 alpha)
- PITPNM1 (phosphatidylinositol transfer protein membrane associated 1)
- PRKAR1A (protein kinase cAMP-dependent type I regulatory subunit alpha)
- TIRAP (TIR domain containing adaptor protein)
- CPNE3 (copine 3)
- ALKAL1 (ALK and LTK ligand 1)
- GRB14 (growth factor receptor bound protein 14)
- TREM2 (triggering receptor expressed on myeloid cells 2)
- FIZ1 (FLT3 interacting zinc finger 1)
- PRKG2 (protein kinase cGMP-dependent 2)
- DACT1 (dishevelled binding antagonist of beta catenin 1)
- HDAC5 (histone deacetylase 5)
- MAP3K11 (mitogen-activated protein kinase kinase kinase 11)
- PPEF2 (protein phosphatase with EF-hand domain 2)
- NELL1 (neural EGFL like 1)
- A0A8W4FDW1
- SLC12A3 (solute carrier family 12 member 3)
- NRTN (neurturin)
- HDAC9 (histone deacetylase 9)
- RNF41 (ring finger protein 41)
- ADCY4 (adenylate cyclase 4)
- BACE1 (beta-secretase 1)
- RIPK3 (receptor interacting serine/threonine kinase 3)
- ANGPT1 (angiopoietin 1)
